Organism: Mus musculus
Source: DIANA-TarBase v9

Targets supported by HITS-CLIP (6):
- Dcaf12 (DDB1 and CUL4 associated factor 12)
- Eif4b (eukaryotic translation initiation factor 4B)
- Hipk3 (homeodomain interacting protein kinase 3)
- Nsd3 (nuclear receptor binding SET domain protein 3)
- Smarcc1 (SWI/SNF related BAF chromatin remodeling complex subunit C1)
- Srsf1 (serine and arginine-rich splicing factor 1)

microRNA: mmu-miR-7057-5p
